Organism: Homo sapiens
Source: miEAA, miRTarBase mature

microRNAs (2):
hsa-miR-92a-3p, hsa-miR-335-5p

microRNA set: LTBP1
